Organism: Homo sapiens
Source: Harmonizome dataset DISEASES Text-mining Gene-Disease Association Evidence Scores
Set type: disease
Association: gene-disease associations from automated text-mining of biomedical literature
Measurement: association by text-mining

Genes (60):
PLAT, ITGA2B, F3, PLG, ITGB3, VWF, TBXAS1, SERPINE1, POU2F3, F7, SERPINC1, SAP18, F2, PPIF, F5, HPSE2, SERPINF2, ATG4C, CRP, ZNF185, TBXA2R, TFPI, ACE, PPBP, P2RY12,
SEBOX, F2R, FDPS, PLAU, SELP, GP6, ACVR1B, BLVRA, ZFYVE9, VCAN, CAND2, TRIM25, SMTN, COX5A, F10, AMH, INTS11, SCAI, CD63, EDN1, PF4, F8, CACNA1B, KLK15, KNG1,
DSE, TXNL1, PDE5A, SERPINA5, WIPF2, SAA1, CD36, PROCR, CD40LG, F9

Gene list: coronary thrombosis
